Organism: Caenorhabditis elegans
Source: Gene Ontology annotations
Aspect: molecular function
Evidence codes: IBA biological aspect of ancestor; IDA direct assay; IEA electronic annotation

Genes annotated directly (1):
- sqv-6: enables, IDA PMID:12584198; IEA; IBA

GO term: protein xylosyltransferase activity
Catalysis of the transfer of a beta-D-xylosyl residue from UDP-D-xylose to the serine hydroxyl group of an acceptor protein substrate.
Identifier: GO:0030158
Synonyms: peptide O-xylosyltransferase activity
Parent terms: is a UDP-xylosyltransferase activity; is a catalytic activity, acting on a protein
